CDH20 (Homo sapiens): relations recorded in MSigDB transcription factor motif sets

CDH20 has its expression controlled by ESRRA; FOXJ2; HNF1A; MYB; POU6F1; TBP; TEF; VSX1; YY1.